# PMC4283159-ajas-28-2-158-supplementary.pdf-24-MYC MYC

Organism: Homo sapiens
Source: Enrichr library Rummagene transcription factors
Set type: gene sets mined from supplementary tables of open-access papers
Resource: https://rummagene.com/

Genes (19):
ABHD4, ASB5, ASS1, CACNA2D3, CTXN3, DKK1, FRZB, GLCE, HDAC9, HPCAL4, ITGB6, LPIN1, MAST4, NFAT5, RPS6KA3, SLC27A6, STC1, UCP3, VCPIP1

Study: PMC4283159
